Disease: atrioventricular septal defect
Species: Rattus norvegicus
Database: Alliance of Genome Resources disease annotations
Description: A congenital heart septal defect characterized by an abnormal or inadequate fusion of the superior and inferior endocardial cushions with the mid portion of the atrial septum and the muscular portion of the ventricular septum, thus allowing extra blood to circulate the lungs.
Identifier: DOID:0050651
Synonyms: Atrioventricular Canal Defect; AVCD; AVC defect; AVSD; ECD; endocardial cushion defect
Parent terms: is a ventricular septal defect; is a atrial heart septal defect
Evidence codes: IEA electronic annotation

Associated genes (10):
- Bmp4 (bone morphogenetic protein 4): implicated via orthology, IEA based on Bmp4 (Mmu)
- Ccn1 (cellular communication network factor 1): implicated via orthology, IEA based on Ccn1 (Mmu)
- Creld1 (CRELD disulfide isomerase 1): implicated via orthology, IEA based on CRELD1 (Hsa)
- Dnah11 (dynein, axonemal, heavy chain 11): implicated via orthology, IEA based on Dnah11 (Mmu)
- Gata4 (GATA binding protein 4): implicated via orthology, IEA based on GATA4 (Hsa)
- Gata6 (GATA binding protein 6): implicated via orthology, IEA based on GATA6 (Hsa)
- Glyr1 (glyoxylate reductase 1 homolog): implicated via orthology, IEA based on Glyr1 (Mmu)
- Ift172 (intraflagellar transport 172): implicated via orthology, IEA based on Ift172 (Mmu)
- Mks1 (MKS transition zone complex subunit 1): implicated via orthology, IEA based on Mks1 (Mmu)
- Nr1d2 (nuclear receptor subfamily 1, group D, member 2): implicated via orthology, IEA based on Nr1d2 (Mmu)
